# vitamin K biosynthetic process

Organism: Homo sapiens
Source: Gene Ontology annotations
Aspect: biological process
Evidence codes: IBA biological aspect of ancestor; IDA direct assay; IMP mutant phenotype

The chemical reactions and pathways resulting in the formation of any of the forms of vitamin K, quinone-derived vitamins which are involved in the synthesis of blood-clotting factors in mammals.

Genes annotated directly (1):
- UBIAD1 (UbiA prenyltransferase domain containing 1): involved in, IDA PMID:20953171; IMP PMID:23169578; IBA

Identifier: GO:0042371
Synonyms: vitamin K anabolism; vitamin K biosynthesis; vitamin K formation; vitamin K synthesis
Parent terms: is a ketone biosynthetic process; is a fat-soluble vitamin biosynthetic process; is a vitamin K metabolic process
